Gene list: gastritis
Species: Homo sapiens
Database: Harmonizome dataset DISEASES Text-mining Gene-Disease Association Evidence Scores
Description: A stomach disease that is an inflammation of the lining of the stomach. (Human Disease Ontology, DOID_4029)
Set type: disease
Association: gene-disease associations from automated text-mining of biomedical literature
Measurement: association by text-mining

Genes (432):
GAST, ATP4A, ATP12A, CBLIF, CXCL8, PGC, TFF2, IL1B, CD79A, ELP1, SST, CD4, CHGA, GHRL, MUC5B, PTGS2, CDX2, TP53, HRH2, PCNA, DNAH8, GKN1, IL1RN, MUC6, TFF1,
MUC2, TNF, PTPN11, CCK, CDH1, NOS2, NOD1, MEN1, TLR4, ADH7, HSPD1, FOXP3, CAT, ATP4B, CYP2C19, MUC1, PGA3, PGA4, MPO, MRPL52, SF3A3, TCEANC2, SHH, SRC, CDX1,
RUNX3, MALT1, LTF, TLR2, AICDA, ODC1, BCL10, CTSZ, OR6C1, ATP6V1G1, GRP, FPR3, NOXO1, CTSW, POMP, ABO, CCKBR, DLK1, MLH1, SOD2, TLR5, IRAK1, TRAPPC2L, IL10, IL4,
SCFD1, SYK, HDC, ALB, MIF, A4GNT, DEFB4A, NDUFS5, MLN, FASLG, ATP6V1F, DNTT, RILP, SNX4, TOX, CDKN2A, SMOX, NLRX1, ADPRS, ICAM1, ASB1, MADCAM1, RGMA, PCYOX1L, MED6,
BIRC3, STAT3, GLG1, MMP7, IL6, TGFB1, CD68, A1BG, CD74, ARRDC4, TFF3, ITGAM, NELFCD, CHST2, ZNF773, INS, NOD2, CCL3, PTPN3, PPP1R10, MET, ATP11A, UBXN1, PUM2, SELL,
ATP6V0B, LYZ, HSPB7, RER1, OCM2, GCG, PPY, EGFR, OCM, KRT7, AIRE, DEFB104B, AARSD1, EBNA1BP2, TLR9, PTGES3, NFKBIA, PTGES, ALPG, ALPP, RABL2A, ALPL, RABL2B, SLPI, DCLK3,
NPS, LTA, FAM3C, PTGS1, KRT20, CRLS1, IKBKB, PIGL, LIPF, UFC1, AREG, GAB1, CCND1, TRIM31, LCT, PHPT1, IKZF2, IL2, SIGLEC11, IL23A, IFT122, GOLGA2, FEZF1, BAX, CD55,
ESRRG, TP53I3, TF, FEZF2, UBA7, CD86, LGR5, CCL20, CASP3, CXCL5, TIA1, TRPV1, HRAS, MIR146A, CHIA, KPNA4, ZMYND11, CREB3, IFNGR1, RAB3B, IL17A, CCR7, ALLC, CTTN, RPS28,
CLDN18, LEP, FGD5, BTBD7, IRAK4, PTGES2, NLRP9, TERT, PRF1, MREG, YAP1, BCL2, DEFA5, RPRM, NLRC5, MNX1, GSTP1, TAC1, SEZ6L, ASMT, DAP3, SSR4, PSME2, PLAAT1, CMA1,
ERBB2, UFM1, IL1A, ALDH9A1, TBX21, UBD, ALDH2, CALCA, AK3, CLIC6, ERI1, RALGAPA1, JUN, KRT8, FUT9, TXNDC5, CD209, NR1D2, RAB22A, TXN, HCCAT5, ACER3, TRAK1, COX7B, CD34,
MMP9, GATA6, FTL, MYD88, FGF20, MAP3K7, PDCD6IP, TNFRSF1A, TREM1, HK3, EIF6, PATZ1, CD46, GZMB, POLR1G, FPR2, A4GALT, GUCA2B, NOCT, MKI67, RPS12, HSPA1L, HECA, FOS, CARD8,
HBEGF, MSMB, AANAT, ARG2, SFTPD, FTH1, PTPRZ1, KLK1, CARD17P, RNF7, ECE1, NRAS, CD83, CRP, CD80, GRPR, CXCR1, DAP, AQP3, KRAS, PCLAF, AKT1, CCT3, HSPA5, GYPC,
HSPA4, GJB1, CXCR3, LMAN1, CXCL13, SMARCD3, PDCD1, RPAP3, EDN1, HTRA1, NLRP12, CD19, UBASH3A, NOXA1, IL32, PISD, RAG2, GCOM1, JPH4, UBIAD1, TRIM46, NT5E, BIRC5, TIMP3, ADGRL1,
FKBP4, GSTT4, PTPRC, POLR1H, GSTT1, SKP2, PDCD2, CCL18, SYP, CCL2, GHSR, MBL2, GGT1, BABAM1, FUBP1, CELF4, XRCC1, HES2, RNF11, CXCL1, KCNE2, OCLN, TGFBR1, PSME1, IRX1,
PTPRA, CA13, CDKN1B, TRAF6, PIGY, CLCF1, MUC17, TEAD1, RORC, CCL19, RFC2, CHMP2A, NRG1, PRAMEF10, MSH2, NOX1, RNASE7, CLDN4, SULT1A3, ARNT2, SPARC, B2M, NAA50, ST8SIA4, CHGB,
TGFBR2, BBX, B3GAT1, PHYH, MCM8, IL5, NDUFS4, FUT4, SPP1, CSN1S1, PRTN3, ACTB, OR5K1, FOXA3, NDUFV2, NOTCH1, ACTG1, RIOX2, CD7, PRG1, MBOAT4, RYK, CTHRC1, PRKCH, RAB23,
IER3, MMD, F8, PSCA, PAM, SPRY4, MGST1, FOXJ1, PPP1R13L, NAGS, TUBGCP4, NFATC3, TCEA1, CCNC, TAB1, HLA-DQA1, HLA-DQA2, VDR, SAMD11, ORM1, PEX10, THBS4, PIWIL1, HLA-B, NUDT10,
GKN2, OR10T2, NFKB2, SPN, EPHA2, SPTAN1, PLCE1
